Factor: CEBPB (CCAAT enhancer binding protein beta) (part 4 of 13)
Species: Homo sapiens
Database: GTRD 20.06
Method: at least one ChIP-seq meta-cluster of the factor in the promoter, -1000 to +100 bp from the transcription start site

Bound genes, continued:
ENSG00000181222, ENSG00000181227, ENSG00000181355, ENSG00000181741, ENSG00000181819, ENSG00000182057, ENSG00000182109, ENSG00000182257, ENSG00000182347, ENSG00000182621, ENSG00000182814, ENSG00000183055, ENSG00000183122, ENSG00000183432, ENSG00000183514, ENSG00000183674, ENSG00000183688, ENSG00000184188, ENSG00000184220, ENSG00000184423, ENSG00000184617, ENSG00000185041, ENSG00000185087, ENSG00000185168, ENSG00000185390,
ENSG00000185641, ENSG00000185960, ENSG00000186047, ENSG00000186184, ENSG00000186301, ENSG00000186369, ENSG00000186448, ENSG00000186493, ENSG00000186676, ENSG00000186854, ENSG00000186940, ENSG00000187103, ENSG00000187172, ENSG00000187534, ENSG00000187695, ENSG00000187988, ENSG00000187999, ENSG00000188002, ENSG00000188185, ENSG00000188223, ENSG00000188459, ENSG00000188477, ENSG00000188765, ENSG00000188850, ENSG00000189002,
ENSG00000189089, ENSG00000196085, ENSG00000196096, ENSG00000196205, ENSG00000196242, ENSG00000196266, ENSG00000196295, ENSG00000196301, ENSG00000196383, ENSG00000196395, ENSG00000196433, ENSG00000196605, ENSG00000196656, ENSG00000196741, ENSG00000196826, ENSG00000196951, ENSG00000197099, ENSG00000197182, ENSG00000197185, ENSG00000197214, ENSG00000197445, ENSG00000197536, ENSG00000197582, ENSG00000197670, ENSG00000197794,
ENSG00000197912, ENSG00000197943, ENSG00000198106, ENSG00000198211, ENSG00000198788, ENSG00000198923, ENSG00000198948, ENSG00000199218, ENSG00000199319, ENSG00000199415, ENSG00000199420, ENSG00000199640, ENSG00000199730, ENSG00000199815, ENSG00000199880, ENSG00000200084, ENSG00000200091, ENSG00000200304, ENSG00000200385, ENSG00000200570, ENSG00000200708, ENSG00000200814, ENSG00000200895, ENSG00000201308, ENSG00000201395,
ENSG00000201423, ENSG00000201510, ENSG00000201533, ENSG00000201600, ENSG00000201715, ENSG00000201827, ENSG00000202093, ENSG00000202099, ENSG00000202216, ENSG00000202217, ENSG00000202249, ENSG00000202360, ENSG00000202415, ENSG00000203321, ENSG00000203362, ENSG00000203363, ENSG00000203395, ENSG00000203435, ENSG00000203441, ENSG00000203497, ENSG00000203498, ENSG00000203546, ENSG00000203647, ENSG00000203648, ENSG00000203706,
ENSG00000203709, ENSG00000203761, ENSG00000203804, ENSG00000203825, ENSG00000204055, ENSG00000204060, ENSG00000204188, ENSG00000204253, ENSG00000204352, ENSG00000204365, ENSG00000204403, ENSG00000204528, ENSG00000204529, ENSG00000204709, ENSG00000204860, ENSG00000204872, ENSG00000204894, ENSG00000204933, ENSG00000205056, ENSG00000205215, ENSG00000205266, ENSG00000205361, ENSG00000205412, ENSG00000205414, ENSG00000205464,
ENSG00000205534, ENSG00000205622, ENSG00000205625, ENSG00000205682, ENSG00000205716, ENSG00000205754, ENSG00000205794, ENSG00000205971, ENSG00000205976, ENSG00000206120, ENSG00000206145, ENSG00000206417, ENSG00000206549, ENSG00000206828, ENSG00000206854, ENSG00000206976, ENSG00000207922, ENSG00000211643, ENSG00000211829, ENSG00000212051, ENSG00000212127, ENSG00000212163, ENSG00000212555, ENSG00000212717, ENSG00000212829,
ENSG00000212978, ENSG00000212994, ENSG00000213014, ENSG00000213025, ENSG00000213026, ENSG00000213046, ENSG00000213060, ENSG00000213061, ENSG00000213063, ENSG00000213091, ENSG00000213110, ENSG00000213118, ENSG00000213126, ENSG00000213128, ENSG00000213131, ENSG00000213133, ENSG00000213144, ENSG00000213148, ENSG00000213153, ENSG00000213159, ENSG00000213160, ENSG00000213172, ENSG00000213174, ENSG00000213197, ENSG00000213201,
ENSG00000213204, ENSG00000213205, ENSG00000213210, ENSG00000213212, ENSG00000213228, ENSG00000213232, ENSG00000213253, ENSG00000213297, ENSG00000213301, ENSG00000213310, ENSG00000213331, ENSG00000213332, ENSG00000213344, ENSG00000213355, ENSG00000213368, ENSG00000213383, ENSG00000213430, ENSG00000213433, ENSG00000213443, ENSG00000213453, ENSG00000213461, ENSG00000213478, ENSG00000213483, ENSG00000213486, ENSG00000213488,
ENSG00000213513, ENSG00000213522, ENSG00000213525, ENSG00000213530, ENSG00000213561, ENSG00000213587, ENSG00000213590, ENSG00000213604, ENSG00000213612, ENSG00000213673, ENSG00000213690, ENSG00000213697, ENSG00000213701, ENSG00000213703, ENSG00000213707, ENSG00000213713, ENSG00000213731, ENSG00000213747, ENSG00000213763, ENSG00000213778, ENSG00000213785, ENSG00000213786, ENSG00000213790, ENSG00000213839, ENSG00000213888,
ENSG00000213904, ENSG00000213926, ENSG00000213946, ENSG00000213959, ENSG00000213997, ENSG00000214003, ENSG00000214020, ENSG00000214031, ENSG00000214035, ENSG00000214041, ENSG00000214067, ENSG00000214089, ENSG00000214106, ENSG00000214111, ENSG00000214121, ENSG00000214145, ENSG00000214161, ENSG00000214195, ENSG00000214199, ENSG00000214223, ENSG00000214244, ENSG00000214264, ENSG00000214265, ENSG00000214266, ENSG00000214281,
ENSG00000214286, ENSG00000214289, ENSG00000214301, ENSG00000214380, ENSG00000214405, ENSG00000214429, ENSG00000214433, ENSG00000214439, ENSG00000214460, ENSG00000214533, ENSG00000214534, ENSG00000214546, ENSG00000214552, ENSG00000214559, ENSG00000214560, ENSG00000214578, ENSG00000214581, ENSG00000214646, ENSG00000214659, ENSG00000214669, ENSG00000214684, ENSG00000214727, ENSG00000214759, ENSG00000214761, ENSG00000214772,
ENSG00000214796, ENSG00000214812, ENSG00000214823, ENSG00000214826, ENSG00000214853, ENSG00000214869, ENSG00000214880, ENSG00000214881, ENSG00000214900, ENSG00000214904, ENSG00000214973, ENSG00000214975, ENSG00000214976, ENSG00000214992, ENSG00000215002, ENSG00000215049, ENSG00000215057, ENSG00000215067, ENSG00000215110, ENSG00000215124, ENSG00000215154, ENSG00000215156, ENSG00000215158, ENSG00000215165, ENSG00000215199,
ENSG00000215221, ENSG00000215223, ENSG00000215237, ENSG00000215296, ENSG00000215311, ENSG00000215319, ENSG00000215326, ENSG00000215367, ENSG00000215369, ENSG00000215440, ENSG00000215447, ENSG00000215448, ENSG00000215464, ENSG00000215482, ENSG00000215483, ENSG00000215486, ENSG00000215512, ENSG00000215515, ENSG00000215586, ENSG00000215765, ENSG00000215785, ENSG00000215790, ENSG00000215812, ENSG00000215838, ENSG00000215864,
ENSG00000215878, ENSG00000215893, ENSG00000215905, ENSG00000215909, ENSG00000216285, ENSG00000216324, ENSG00000216331, ENSG00000216352, ENSG00000216360, ENSG00000216378, ENSG00000216425, ENSG00000216519, ENSG00000216621, ENSG00000216657, ENSG00000216740, ENSG00000216775, ENSG00000216802, ENSG00000216811, ENSG00000216835, ENSG00000216859, ENSG00000217041, ENSG00000217078, ENSG00000217094, ENSG00000217241, ENSG00000217272,
ENSG00000217330, ENSG00000217331, ENSG00000217372, ENSG00000217404, ENSG00000217416, ENSG00000217488, ENSG00000217495, ENSG00000217527, ENSG00000217631, ENSG00000217643, ENSG00000217718, ENSG00000217746, ENSG00000217801, ENSG00000217805, ENSG00000217825, ENSG00000217862, ENSG00000218029, ENSG00000218069, ENSG00000218125, ENSG00000218180, ENSG00000218198, ENSG00000218261, ENSG00000218274, ENSG00000218347, ENSG00000218363,
ENSG00000218428, ENSG00000218459, ENSG00000218483, ENSG00000218574, ENSG00000218586, ENSG00000218617, ENSG00000218698, ENSG00000218725, ENSG00000218732, ENSG00000218749, ENSG00000218793, ENSG00000218803, ENSG00000218834, ENSG00000218890, ENSG00000218976, ENSG00000218986, ENSG00000219027, ENSG00000219088, ENSG00000219222, ENSG00000219262, ENSG00000219314, ENSG00000219368, ENSG00000219375, ENSG00000219387, ENSG00000219453,
ENSG00000219491, ENSG00000219532, ENSG00000219582, ENSG00000219608, ENSG00000219622, ENSG00000219669, ENSG00000219703, ENSG00000219790, ENSG00000219807, ENSG00000219881, ENSG00000219986, ENSG00000219993, ENSG00000220030, ENSG00000220125, ENSG00000220130, ENSG00000220131, ENSG00000220139, ENSG00000220157, ENSG00000220204, ENSG00000220347, ENSG00000220378, ENSG00000220412, ENSG00000220483, ENSG00000220506, ENSG00000220541,
ENSG00000220585, ENSG00000220614, ENSG00000220635, ENSG00000220695, ENSG00000220734, ENSG00000220758, ENSG00000220804, ENSG00000220848, ENSG00000220884, ENSG00000220925, ENSG00000220949, ENSG00000221031, ENSG00000221406, ENSG00000221514, ENSG00000221562, ENSG00000221571, ENSG00000221753, ENSG00000221879, ENSG00000221990, ENSG00000222030, ENSG00000222397, ENSG00000222496, ENSG00000222515, ENSG00000222589, ENSG00000222604,
ENSG00000222693, ENSG00000222744, ENSG00000222788, ENSG00000222974, ENSG00000223006, ENSG00000223012, ENSG00000223117, ENSG00000223313, ENSG00000223375, ENSG00000223391, ENSG00000223396, ENSG00000223401, ENSG00000223419, ENSG00000223433, ENSG00000223436, ENSG00000223457, ENSG00000223458, ENSG00000223470, ENSG00000223473, ENSG00000223476, ENSG00000223478, ENSG00000223479, ENSG00000223485, ENSG00000223498, ENSG00000223503,
ENSG00000223506, ENSG00000223508, ENSG00000223509, ENSG00000223516, ENSG00000223519, ENSG00000223528, ENSG00000223558, ENSG00000223571, ENSG00000223595, ENSG00000223599, ENSG00000223600, ENSG00000223605, ENSG00000223615, ENSG00000223620, ENSG00000223621, ENSG00000223633, ENSG00000223635, ENSG00000223653, ENSG00000223657, ENSG00000223704, ENSG00000223707, ENSG00000223715, ENSG00000223716, ENSG00000223721, ENSG00000223724,
ENSG00000223725, ENSG00000223734, ENSG00000223741, ENSG00000223745, ENSG00000223749, ENSG00000223751, ENSG00000223768, ENSG00000223774, ENSG00000223782, ENSG00000223791, ENSG00000223797, ENSG00000223799, ENSG00000223804, ENSG00000223812, ENSG00000223813, ENSG00000223828, ENSG00000223838, ENSG00000223841, ENSG00000223847, ENSG00000223873, ENSG00000223884, ENSG00000223890, ENSG00000223896, ENSG00000223899, ENSG00000223908,
ENSG00000223928, ENSG00000223951, ENSG00000223967, ENSG00000223984, ENSG00000223993, ENSG00000224003, ENSG00000224007, ENSG00000224016, ENSG00000224027, ENSG00000224031, ENSG00000224032, ENSG00000224039, ENSG00000224040, ENSG00000224043, ENSG00000224063, ENSG00000224078, ENSG00000224080, ENSG00000224086, ENSG00000224092, ENSG00000224093, ENSG00000224129, ENSG00000224134, ENSG00000224157, ENSG00000224162, ENSG00000224167,
ENSG00000224172, ENSG00000224187, ENSG00000224192, ENSG00000224220, ENSG00000224222, ENSG00000224231, ENSG00000224235, ENSG00000224238, ENSG00000224252, ENSG00000224260, ENSG00000224277, ENSG00000224307, ENSG00000224311, ENSG00000224312, ENSG00000224321, ENSG00000224331, ENSG00000224358, ENSG00000224365, ENSG00000224367, ENSG00000224394, ENSG00000224400, ENSG00000224410, ENSG00000224412, ENSG00000224418, ENSG00000224427,
ENSG00000224441, ENSG00000224466, ENSG00000224467, ENSG00000224476, ENSG00000224484, ENSG00000224486, ENSG00000224493, ENSG00000224497, ENSG00000224505, ENSG00000224540, ENSG00000224547, ENSG00000224550, ENSG00000224555, ENSG00000224556, ENSG00000224563, ENSG00000224565, ENSG00000224570, ENSG00000224579, ENSG00000224584, ENSG00000224611, ENSG00000224614, ENSG00000224616, ENSG00000224620, ENSG00000224629, ENSG00000224647,
ENSG00000224669, ENSG00000224670, ENSG00000224671, ENSG00000224672, ENSG00000224680, ENSG00000224700, ENSG00000224711, ENSG00000224725, ENSG00000224727, ENSG00000224728, ENSG00000224730, ENSG00000224761, ENSG00000224778, ENSG00000224783, ENSG00000224786, ENSG00000224806, ENSG00000224826, ENSG00000224834, ENSG00000224851, ENSG00000224856, ENSG00000224897, ENSG00000224916, ENSG00000224920, ENSG00000224936, ENSG00000224944,
ENSG00000224946, ENSG00000224961, ENSG00000224968, ENSG00000224978, ENSG00000224984, ENSG00000225014, ENSG00000225031, ENSG00000225039, ENSG00000225046, ENSG00000225055, ENSG00000225069, ENSG00000225076, ENSG00000225082, ENSG00000225094, ENSG00000225125, ENSG00000225142, ENSG00000225155, ENSG00000225167, ENSG00000225173, ENSG00000225183, ENSG00000225185, ENSG00000225193, ENSG00000225194, ENSG00000225205, ENSG00000225216,
ENSG00000225221, ENSG00000225240, ENSG00000225249, ENSG00000225253, ENSG00000225259, ENSG00000225263, ENSG00000225264, ENSG00000225302, ENSG00000225328, ENSG00000225336, ENSG00000225350, ENSG00000225358, ENSG00000225370, ENSG00000225384, ENSG00000225392, ENSG00000225402, ENSG00000225406, ENSG00000225407, ENSG00000225416, ENSG00000225418, ENSG00000225421, ENSG00000225422, ENSG00000225451, ENSG00000225473, ENSG00000225475,
ENSG00000225505, ENSG00000225506, ENSG00000225510, ENSG00000225511, ENSG00000225513, ENSG00000225551, ENSG00000225574, ENSG00000225579, ENSG00000225582, ENSG00000225591, ENSG00000225594, ENSG00000225632, ENSG00000225642, ENSG00000225650, ENSG00000225661, ENSG00000225665, ENSG00000225673, ENSG00000225674, ENSG00000225678, ENSG00000225685, ENSG00000225693, ENSG00000225701, ENSG00000225727, ENSG00000225728, ENSG00000225742,
ENSG00000225746, ENSG00000225760, ENSG00000225774, ENSG00000225779, ENSG00000225806, ENSG00000225807, ENSG00000225808, ENSG00000225811, ENSG00000225813, ENSG00000225816, ENSG00000225827, ENSG00000225850, ENSG00000225851, ENSG00000225858, ENSG00000225879, ENSG00000225880, ENSG00000225885, ENSG00000225898, ENSG00000225900, ENSG00000225906, ENSG00000225911, ENSG00000225914, ENSG00000225918, ENSG00000225928, ENSG00000225935,
ENSG00000225938, ENSG00000225940, ENSG00000225957, ENSG00000225964, ENSG00000225965, ENSG00000225969, ENSG00000225978, ENSG00000225979, ENSG00000225984, ENSG00000226004, ENSG00000226014, ENSG00000226022, ENSG00000226025, ENSG00000226030, ENSG00000226036, ENSG00000226040, ENSG00000226045, ENSG00000226048, ENSG00000226054, ENSG00000226066, ENSG00000226067, ENSG00000226072, ENSG00000226133, ENSG00000226142, ENSG00000226147,
ENSG00000226149, ENSG00000226160, ENSG00000226191, ENSG00000226193, ENSG00000226196, ENSG00000226200, ENSG00000226209, ENSG00000226211, ENSG00000226212, ENSG00000226213, ENSG00000226229, ENSG00000226239, ENSG00000226240, ENSG00000226242, ENSG00000226243, ENSG00000226273, ENSG00000226285, ENSG00000226314, ENSG00000226329, ENSG00000226330, ENSG00000226338, ENSG00000226361, ENSG00000226370, ENSG00000226396, ENSG00000226412,
ENSG00000226415, ENSG00000226419, ENSG00000226420, ENSG00000226427, ENSG00000226435, ENSG00000226440, ENSG00000226441, ENSG00000226443, ENSG00000226445, ENSG00000226461, ENSG00000226468, ENSG00000226472, ENSG00000226473, ENSG00000226478, ENSG00000226486, ENSG00000226500, ENSG00000226515, ENSG00000226523, ENSG00000226554, ENSG00000226557, ENSG00000226565, ENSG00000226570, ENSG00000226580, ENSG00000226604, ENSG00000226608,
ENSG00000226641, ENSG00000226652, ENSG00000226659, ENSG00000226664, ENSG00000226666, ENSG00000226747, ENSG00000226756, ENSG00000226767, ENSG00000226773, ENSG00000226779, ENSG00000226781, ENSG00000226801, ENSG00000226803, ENSG00000226804, ENSG00000226819, ENSG00000226822, ENSG00000226827, ENSG00000226856, ENSG00000226860, ENSG00000226864, ENSG00000226878, ENSG00000226900, ENSG00000226912, ENSG00000226933, ENSG00000226944,
ENSG00000226949, ENSG00000226954, ENSG00000226962, ENSG00000226968, ENSG00000226970, ENSG00000226971, ENSG00000226972, ENSG00000226977, ENSG00000226989, ENSG00000226991, ENSG00000227008, ENSG00000227011, ENSG00000227014, ENSG00000227018, ENSG00000227028, ENSG00000227036, ENSG00000227038, ENSG00000227055, ENSG00000227062, ENSG00000227081, ENSG00000227088, ENSG00000227096, ENSG00000227118, ENSG00000227121, ENSG00000227138,
ENSG00000227141, ENSG00000227160, ENSG00000227173, ENSG00000227179, ENSG00000227180, ENSG00000227183, ENSG00000227195, ENSG00000227224, ENSG00000227227, ENSG00000227236, ENSG00000227240, ENSG00000227241, ENSG00000227248, ENSG00000227261, ENSG00000227262, ENSG00000227313, ENSG00000227330, ENSG00000227370, ENSG00000227376, ENSG00000227379, ENSG00000227383, ENSG00000227393, ENSG00000227398, ENSG00000227413, ENSG00000227425,
ENSG00000227436, ENSG00000227440, ENSG00000227453, ENSG00000227465, ENSG00000227482, ENSG00000227491, ENSG00000227492, ENSG00000227495, ENSG00000227508, ENSG00000227509, ENSG00000227540, ENSG00000227543, ENSG00000227556, ENSG00000227589, ENSG00000227590, ENSG00000227624, ENSG00000227632, ENSG00000227634, ENSG00000227660, ENSG00000227663, ENSG00000227671, ENSG00000227702, ENSG00000227706, ENSG00000227709, ENSG00000227718,
ENSG00000227722, ENSG00000227725, ENSG00000227738, ENSG00000227745, ENSG00000227765, ENSG00000227775, ENSG00000227785, ENSG00000227790, ENSG00000227803, ENSG00000227813, ENSG00000227817, ENSG00000227832, ENSG00000227834, ENSG00000227835, ENSG00000227842, ENSG00000227857, ENSG00000227864, ENSG00000227887, ENSG00000227910, ENSG00000227925, ENSG00000227945, ENSG00000227946, ENSG00000227953, ENSG00000227959, ENSG00000227962,
ENSG00000227992, ENSG00000228007, ENSG00000228015, ENSG00000228020, ENSG00000228041, ENSG00000228042, ENSG00000228043, ENSG00000228044, ENSG00000228045, ENSG00000228054, ENSG00000228055, ENSG00000228056, ENSG00000228065, ENSG00000228067, ENSG00000228076, ENSG00000228082, ENSG00000228098, ENSG00000228111, ENSG00000228118, ENSG00000228134, ENSG00000228143, ENSG00000228144, ENSG00000228158, ENSG00000228159, ENSG00000228161,
ENSG00000228167, ENSG00000228169, ENSG00000228173, ENSG00000228174, ENSG00000228175, ENSG00000228181, ENSG00000228201, ENSG00000228209, ENSG00000228215, ENSG00000228231, ENSG00000228232, ENSG00000228234, ENSG00000228236, ENSG00000228238, ENSG00000228242, ENSG00000228247, ENSG00000228252, ENSG00000228259, ENSG00000228261, ENSG00000228262, ENSG00000228265, ENSG00000228274, ENSG00000228288, ENSG00000228293, ENSG00000228303,
ENSG00000228312, ENSG00000228318, ENSG00000228322, ENSG00000228323, ENSG00000228327, ENSG00000228328, ENSG00000228330, ENSG00000228340, ENSG00000228350, ENSG00000228354, ENSG00000228358, ENSG00000228360, ENSG00000228364, ENSG00000228366, ENSG00000228393, ENSG00000228398, ENSG00000228404, ENSG00000228407, ENSG00000228420, ENSG00000228426, ENSG00000228430, ENSG00000228432, ENSG00000228437, ENSG00000228459, ENSG00000228464,
ENSG00000228477, ENSG00000228481, ENSG00000228485, ENSG00000228502, ENSG00000228506, ENSG00000228507, ENSG00000228512, ENSG00000228543, ENSG00000228547, ENSG00000228548, ENSG00000228589, ENSG00000228590, ENSG00000228600, ENSG00000228620, ENSG00000228624, ENSG00000228638, ENSG00000228643, ENSG00000228657, ENSG00000228665, ENSG00000228670, ENSG00000228674, ENSG00000228695, ENSG00000228700, ENSG00000228702, ENSG00000228711,
ENSG00000228737, ENSG00000228750, ENSG00000228757, ENSG00000228764, ENSG00000228782, ENSG00000228791, ENSG00000228798, ENSG00000228801, ENSG00000228806, ENSG00000228807, ENSG00000228817, ENSG00000228827, ENSG00000228837, ENSG00000228839, ENSG00000228848, ENSG00000228855, ENSG00000228903, ENSG00000228909, ENSG00000228917, ENSG00000228918, ENSG00000228928, ENSG00000228933, ENSG00000228935, ENSG00000228943, ENSG00000228952,
ENSG00000228956, ENSG00000228966, ENSG00000228982, ENSG00000228999, ENSG00000229007, ENSG00000229010, ENSG00000229016, ENSG00000229017, ENSG00000229020, ENSG00000229030, ENSG00000229036, ENSG00000229048, ENSG00000229052, ENSG00000229064, ENSG00000229067, ENSG00000229088, ENSG00000229090, ENSG00000229093, ENSG00000229097, ENSG00000229101, ENSG00000229107, ENSG00000229115, ENSG00000229119, ENSG00000229131, ENSG00000229140,
ENSG00000229143, ENSG00000229155, ENSG00000229162, ENSG00000229163, ENSG00000229165, ENSG00000229167, ENSG00000229182, ENSG00000229190, ENSG00000229204, ENSG00000229211, ENSG00000229221, ENSG00000229228, ENSG00000229237, ENSG00000229241, ENSG00000229249, ENSG00000229251, ENSG00000229273, ENSG00000229276, ENSG00000229289, ENSG00000229291, ENSG00000229303, ENSG00000229316, ENSG00000229332, ENSG00000229336, ENSG00000229338,
ENSG00000229345, ENSG00000229349, ENSG00000229351, ENSG00000229357, ENSG00000229360, ENSG00000229365, ENSG00000229388, ENSG00000229399, ENSG00000229400, ENSG00000229407, ENSG00000229421, ENSG00000229431, ENSG00000229440, ENSG00000229447, ENSG00000229457, ENSG00000229468, ENSG00000229473, ENSG00000229487, ENSG00000229498, ENSG00000229520, ENSG00000229534, ENSG00000229539, ENSG00000229542, ENSG00000229546, ENSG00000229560,
ENSG00000229567, ENSG00000229582, ENSG00000229585, ENSG00000229595, ENSG00000229609, ENSG00000229612, ENSG00000229616, ENSG00000229626, ENSG00000229642, ENSG00000229647, ENSG00000229661, ENSG00000229666, ENSG00000229670, ENSG00000229671, ENSG00000229672, ENSG00000229692, ENSG00000229693, ENSG00000229694, ENSG00000229704, ENSG00000229715, ENSG00000229716, ENSG00000229723, ENSG00000229745, ENSG00000229754, ENSG00000229761,
ENSG00000229766, ENSG00000229792, ENSG00000229805, ENSG00000229814, ENSG00000229815, ENSG00000229827, ENSG00000229834, ENSG00000229849, ENSG00000229858, ENSG00000229862, ENSG00000229892, ENSG00000229899, ENSG00000229906, ENSG00000229919, ENSG00000229921, ENSG00000229922, ENSG00000229931, ENSG00000229947, ENSG00000229970, ENSG00000229988, ENSG00000229989, ENSG00000229992, ENSG00000229999, ENSG00000230003, ENSG00000230021,
ENSG00000230022, ENSG00000230024, ENSG00000230029, ENSG00000230030, ENSG00000230039, ENSG00000230046, ENSG00000230056, ENSG00000230061, ENSG00000230067, ENSG00000230068, ENSG00000230084, ENSG00000230091, ENSG00000230092, ENSG00000230098, ENSG00000230101, ENSG00000230112, ENSG00000230121, ENSG00000230124, ENSG00000230154, ENSG00000230155, ENSG00000230156, ENSG00000230160, ENSG00000230165, ENSG00000230170, ENSG00000230184,
ENSG00000230185, ENSG00000230187, ENSG00000230192, ENSG00000230198, ENSG00000230212, ENSG00000230216, ENSG00000230258, ENSG00000230273, ENSG00000230280, ENSG00000230284, ENSG00000230287, ENSG00000230295, ENSG00000230300, ENSG00000230309, ENSG00000230310, ENSG00000230313, ENSG00000230322, ENSG00000230323, ENSG00000230331, ENSG00000230337, ENSG00000230365, ENSG00000230372, ENSG00000230375, ENSG00000230385, ENSG00000230398,
ENSG00000230400, ENSG00000230415, ENSG00000230418, ENSG00000230425, ENSG00000230428, ENSG00000230438, ENSG00000230450, ENSG00000230457, ENSG00000230474, ENSG00000230477, ENSG00000230478, ENSG00000230482, ENSG00000230492, ENSG00000230500, ENSG00000230525, ENSG00000230530, ENSG00000230533, ENSG00000230535, ENSG00000230546, ENSG00000230555, ENSG00000230570, ENSG00000230571, ENSG00000230585, ENSG00000230593, ENSG00000230595,
ENSG00000230611, ENSG00000230612, ENSG00000230614, ENSG00000230626, ENSG00000230630, ENSG00000230634, ENSG00000230639, ENSG00000230641, ENSG00000230647, ENSG00000230658, ENSG00000230661, ENSG00000230665, ENSG00000230690, ENSG00000230695, ENSG00000230706, ENSG00000230710, ENSG00000230729, ENSG00000230731, ENSG00000230757, ENSG00000230783, ENSG00000230789, ENSG00000230807, ENSG00000230821, ENSG00000230828, ENSG00000230860,
ENSG00000230863, ENSG00000230865, ENSG00000230866, ENSG00000230879, ENSG00000230882, ENSG00000230910, ENSG00000230911, ENSG00000230914, ENSG00000230918, ENSG00000230929, ENSG00000230932, ENSG00000230946, ENSG00000230952, ENSG00000230953, ENSG00000230955, ENSG00000230958, ENSG00000230980, ENSG00000230990, ENSG00000230992, ENSG00000231001, ENSG00000231005, ENSG00000231017, ENSG00000231027, ENSG00000231031, ENSG00000231070,
ENSG00000231079, ENSG00000231099, ENSG00000231113, ENSG00000231124, ENSG00000231138, ENSG00000231154, ENSG00000231158, ENSG00000231160, ENSG00000231162, ENSG00000231169, ENSG00000231170, ENSG00000231184, ENSG00000231188, ENSG00000231211, ENSG00000231251, ENSG00000231264, ENSG00000231265, ENSG00000231276, ENSG00000231280, ENSG00000231294, ENSG00000231296, ENSG00000231302, ENSG00000231304, ENSG00000231310, ENSG00000231313,
ENSG00000231328, ENSG00000231334, ENSG00000231344, ENSG00000231366, ENSG00000231369, ENSG00000231371, ENSG00000231376, ENSG00000231392, ENSG00000231398, ENSG00000231414, ENSG00000231417, ENSG00000231436, ENSG00000231468, ENSG00000231471, ENSG00000231484, ENSG00000231523, ENSG00000231525, ENSG00000231529, ENSG00000231541, ENSG00000231542, ENSG00000231544, ENSG00000231547, ENSG00000231549, ENSG00000231566, ENSG00000231579,
ENSG00000231584, ENSG00000231593, ENSG00000231599, ENSG00000231600, ENSG00000231613, ENSG00000231619, ENSG00000231625, ENSG00000231648, ENSG00000231650, ENSG00000231653, ENSG00000231665, ENSG00000231675, ENSG00000231684, ENSG00000231699, ENSG00000231702, ENSG00000231703, ENSG00000231706, ENSG00000231707, ENSG00000231712, ENSG00000231726, ENSG00000231739, ENSG00000231741, ENSG00000231743, ENSG00000231747, ENSG00000231758,
ENSG00000231764, ENSG00000231770, ENSG00000231793, ENSG00000231795, ENSG00000231799, ENSG00000231801, ENSG00000231822, ENSG00000231840, ENSG00000231841, ENSG00000231855, ENSG00000231856, ENSG00000231878, ENSG00000231888, ENSG00000231909, ENSG00000231916, ENSG00000231920, ENSG00000231922, ENSG00000231931, ENSG00000231933, ENSG00000231942, ENSG00000231952, ENSG00000231956, ENSG00000231978, ENSG00000231980, ENSG00000231991,
ENSG00000232022, ENSG00000232027, ENSG00000232044, ENSG00000232050, ENSG00000232057, ENSG00000232063, ENSG00000232065, ENSG00000232073, ENSG00000232090, ENSG00000232096, ENSG00000232098, ENSG00000232104, ENSG00000232115, ENSG00000232118, ENSG00000232162, ENSG00000232173, ENSG00000232174, ENSG00000232202, ENSG00000232204, ENSG00000232208, ENSG00000232212, ENSG00000232228, ENSG00000232229, ENSG00000232230, ENSG00000232235,
ENSG00000232238, ENSG00000232240, ENSG00000232242, ENSG00000232265, ENSG00000232296, ENSG00000232298, ENSG00000232314, ENSG00000232334, ENSG00000232342, ENSG00000232352, ENSG00000232354, ENSG00000232370, ENSG00000232375, ENSG00000232387, ENSG00000232391, ENSG00000232418, ENSG00000232431, ENSG00000232445, ENSG00000232465, ENSG00000232474, ENSG00000232480, ENSG00000232482, ENSG00000232486, ENSG00000232492, ENSG00000232493,
ENSG00000232496, ENSG00000232497, ENSG00000232504, ENSG00000232515, ENSG00000232528, ENSG00000232532, ENSG00000232542, ENSG00000232546, ENSG00000232554, ENSG00000232555, ENSG00000232568, ENSG00000232594, ENSG00000232603, ENSG00000232605, ENSG00000232608, ENSG00000232610, ENSG00000232618, ENSG00000232627, ENSG00000232630, ENSG00000232634, ENSG00000232644, ENSG00000232665, ENSG00000232687, ENSG00000232690, ENSG00000232701
